# iron coordination entity transport

Organism: Escherichia coli K-12
Source: Gene Ontology annotations
Aspect: biological process
Evidence codes: IEA electronic annotation; RCA reviewed computational analysis

The directed movement of an iron coordination entity into, out of or within a cell, or between cells, by means of some agent such as a transporter or pore.

Genes annotated directly (4):
- fecB (ferric citrate ABC transporter periplasmic binding protein): involved in, IEA
- fepB (ferric enterobactin ABC transporter periplasmic binding protein): involved in, IEA
- fhuD (Fe(3(+)) hydroxamate ABC transporter periplasmic binding protein): involved in, IEA
- yddB (putative TonB-dependent receptor YddB): acts upstream of or within, RCA PMID:31613892

Further genes annotated to more specific terms (39):
- acrB (multidrug efflux pump RND permease AcrB)
- ccmA (cytochrome c maturation protein A)
- ccmB (cytochrome c maturation protein B)
- ccmC (cytochrome c maturation protein C)
- ccmD (cytochrome c maturation protein D)
- ccmE (periplasmic heme chaperone)
- ccmF (holocytochrome c synthase CcmF component)
- cirA (Fe-catecholate outer membrane transporter CirA)
- cydC (heme ABC transporter subunit CydC)
- cydD (heme ABC transporter subunit CydD)
- dppA (dipeptide ABC transporter periplasmic binding protein)
- dppB (dipeptide ABC transporter membrane subunit DppB)
- dppC (dipeptide ABC transporter membrane subunit DppC)
- dppD (dipeptide ABC transporter ATP binding subunit DppD)
- dppF (dipeptide ABC transporter ATP binding subunit DppF)
- entS (enterobactin exporter EntS)
- exbB (Ton complex subunit ExbB)
- fecA (ferric citrate outer membrane transporter)
- fecC (ferric citrate ABC transporter membrane subunit FecC)
- fecD (ferric citrate ABC transporter membrane subunit FecD)
- fecE (ferric citrate ABC transporter ATP binding subunit)
- fepA (ferric enterobactin outer membrane transporter)
- fepC (ferric enterobactin ABC transporter ATP binding subunit)
- fepD (ferric enterobactin ABC transporter membrane subunit FebD)
- fepE (polysaccharide co-polymerase family protein FepE)
- fepG (ferric enterobactin ABC transporter membrane subunit FepG)
- fes (ferric enterobactin esterase)
- fhuA (ferrichrome outer membrane transporter/phage receptor)
- fhuB (Fe(3(+)) hydroxamate ABC transporter membrane subunit)
- fhuC (Fe(3(+)) hydroxamate ABC transporter ATP binding subunit)
- fhuE (ferric coprogen/ferric rhodotorulic acid outer membrane transporter)
- fhuF (ferric-siderophore reductase FhuF)
- fiu (Fe catecholate outer membrane transporter Fiu)
- mppA (murein tripeptide ABC transporter periplasmic binding protein)
- nfeF (NADPH-dependent Fe(3(+))-chelate reductase)
- nrfE (putative cytochrome c-type biogenesis protein NrfE)
- pqqU (pyrroloquinoline quinone outer membrane transporter)
- tolC (outer membrane channel TolC)
- tonB (Ton complex subunit TonB)

Identifier: GO:1901678
Parent terms: is a iron ion transport
Child terms with annotated genes: heme transport (15); siderophore transport (12); siderophore-iron import into cell (23)
